Organism: Xenopus tropicalis
Source: Gene Ontology annotations
Aspect: biological process
Evidence codes: IBA biological aspect of ancestor; IEA electronic annotation

Genes annotated directly (1):
- exosc10 (exosome component 10): acts upstream of or within, IEA | involved in, IBA

Genes annotated directly: involved in, IBA (8):
eri1 eri2 eri3 exosc2 exosc3 exosc7 exosc8 exosc9

GO term: exonucleolytic trimming to generate mature 3'-end of 5.8S rRNA from tricistronic rRNA transcript (SSU-rRNA, 5.8S rRNA, LSU-rRNA)
Exonucleolytic digestion of a pre-rRNA molecule to generate the mature 3'-end of a 5.8S rRNA molecule derived from an originally tricistronic pre-rRNA transcript that contained the Small Subunit (SSU) rRNA, the 5.8S rRNA, and the Large Subunit (LSU) rRNA in that order from 5' to 3' along the primary transcript.
Identifier: GO:0000467
Parent terms: is a rRNA 3'-end processing; part of maturation of 5.8S rRNA from tricistronic rRNA transcript (SSU-rRNA, 5.8S rRNA, LSU-rRNA)
